Gene set: ucalpain and friends in cell spread
Species: Homo sapiens
Database: Harmonizome dataset Biocarta Pathways
Link: http://cgap.nci.nih.gov/Pathways/BioCarta/h_ucalpainPathway
Set type: pathway
Association: protein-pathway associations from curated pathways
Measurement: association by literature curation

Genes (17):
- ACTA1 (actin alpha 1, skeletal muscle)
- ACTN1 (actinin alpha 1)
- ACTN2 (actinin alpha 2)
- ACTN3 (actinin alpha 3)
- ACTN4 (actinin alpha 4)
- CAPN1 (calpain 1)
- CAPNS1 (calpain small subunit 1)
- EZR (ezrin)
- ITGA1 (integrin subunit alpha 1)
- ITGB1 (integrin subunit beta 1)
- PTK2 (protein tyrosine kinase 2)
- PXN (paxillin)
- RAC1 (Rac family small GTPase 1)
- RHOA (ras homolog family member A)
- SPTAN1 (spectrin alpha, non-erythrocytic 1)
- SRC (SRC proto-oncogene, non-receptor tyrosine kinase)
- TLN1 (talin 1)
